# PD233080

Organism: Homo sapiens
Source: Probes & Drugs

Targets (17):
- OPRK1 (opioid receptor kappa 1): biochemical pActivity 5.09
- HPGD (15-hydroxyprostaglandin dehydrogenase): biochemical pActivity 5.5
- TGR: biochemical pActivity 6.6
- AMPC: biochemical pActivity 5.85
- PKM (pyruvate kinase M1/2): biochemical pActivity 5.45
- FFP: biochemical pActivity 5.4
- AGTR1 (angiotensin II receptor type 1): biochemical pActivity 5.46
- HTT (huntingtin): biochemical pActivity 4.6
- RORC (RAR related orphan receptor C): biochemical pActivity 5.35
- NPSR1 (neuropeptide S receptor 1): biochemical pActivity 4.9
- TLR9 (toll like receptor 9): cellular pActivity 5.2
- ALDH1A1 (aldehyde dehydrogenase 1 family member A1): biochemical pActivity 5.05
- FBXO3 (F-box protein 3): biochemical pActivity 5.9
- DNAB: biochemical pActivity 4.94
- MAPT (microtubule associated protein tau): biochemical pActivity 5.12
- FTL (ferritin light chain): biochemical pActivity 4.55
- RAD51 (RAD51 recombinase): biochemical pActivity 6.24
